Organism: Canis lupus familiaris
Source: Gene Ontology annotations
Aspect: biological process
Evidence codes: IEA electronic annotation

Genes annotated directly (1):
- CLYBL (citramalyl-CoA lyase): involved in, IEA

GO term: regulation of cobalamin catabolic process
Any process that modulates the frequency, rate or extent of cobalamin (vitamin B12) catabolic process.
Identifier: GO:0106064
Parent terms: is a regulation of tetrapyrrole metabolic process
Regulates: regulates cobalamin metabolic process
